spastic quadriplegic cerebral palsy 2
Rattus norvegicus, Rat Genome Database disease ontology annotations

A spastic quadriplegic cerebral palsy that has material basis in deletion of the ANKRD15 gene (KANK1) inherited on the paternal allele.

Identifier: DOID:0081360
Synonyms: CPSQ2; KANK1-RELATED CONDITION; KANK1- RELATED DISORDER
Parent terms: is a spastic quadriplegic cerebral palsy
Evidence codes: ISO sequence orthology

Genes annotated directly (1):
- Kank1 (KN motif and ankyrin repeat domains 1): ISO from CTD; ISO from OMIM; ISO from ClinVar PMID:16301218; 1 more
